microRNA set: liver regeneration (GO:0097421)
Species: Mus musculus
Database: miEAA, GO Annotations indirect mature

microRNAs (41):
mmu-let-7b-5p mmu-let-7i-5p mmu-miR-122-5p mmu-miR-129-5p mmu-miR-137-3p mmu-miR-142a-3p mmu-miR-146a-5p mmu-miR-155-5p mmu-miR-15a-5p mmu-miR-16-5p mmu-miR-17-5p mmu-miR-181a-5p mmu-miR-181b-5p mmu-miR-1897-5p mmu-miR-195a-5p mmu-miR-19b-3p mmu-miR-208a-3p mmu-miR-208b-3p mmu-miR-214-3p mmu-miR-223-3p mmu-miR-24-3p mmu-miR-26a-5p mmu-miR-297a-5p mmu-miR-29b-1-5p mmu-miR-301b-3p
mmu-miR-302a-3p mmu-miR-3088-3p mmu-miR-30a-5p mmu-miR-30c-5p mmu-miR-329-3p mmu-miR-34a-5p mmu-miR-362-3p mmu-miR-410-5p mmu-miR-433-3p mmu-miR-449a-5p mmu-miR-499-5p mmu-miR-5101 mmu-miR-692 mmu-miR-758-3p mmu-miR-92a-3p mmu-miR-98-5p
